# posterior dislocation of lens

Organism: Mus musculus
Source: Rat Genome Database disease ontology annotations
Evidence codes: IMP mutant phenotype

Genes annotated directly (1):
- Ltbp2 (latent transforming growth factor beta binding protein 2): IMP PMID:24908666

Identifier: DOID:14199
Parent terms: is a globe disease
